Organism: Mus musculus
Source: Enrichr library MGI Mammalian Phenotype Level 4 2024
Set type: genes associated with a phenotype
Resource: http://www.informatics.jax.org/

Genes (18):
Dlec1, Clip1, Ube2b, Drc7, Agbl5, Spast, Dcaf17, Drc1, Rfx2, Ift56, Spag4, Hook1, Dpy19l2, Pfn4, Lrrc46, Tssk3, Katnb1, Lrguk

Set: Abnormal Manchette Morphology MP:0009376
